# semicircular canal morphogenesis (GO:0048752)

Organism: Rattus norvegicus
Source: miEAA, GO Annotations indirect mature

microRNAs (4):
- rno-miR-200c-3p
- rno-miR-429
- rno-miR-200a-3p
- rno-miR-200b-3p
